Transcription factor: SAP130 (Sin3A associated protein 130)
Organism: Homo sapiens
Source: TFLink, small- and large-scale evidence (part 3 of 4)

Targets, continued:
MTMR4, MTMR9, MTO1, MTOR, MTPAP, MTPN, MTR, MTRES1, MTREX, MTRF1, MTRF1L, MTRFR, MTRR, MTSS1, MTSS2, MTTP, MTUS1, MTX1, MTX2, MTX3, MUC1, MUC12, MUL1, MUS81, MUTYH,
MVB12A, MVB12B, MVD, MVK, MVP, MX1, MX2, MXD1, MXD3, MXD4, MXI1, MXRA7, MXRA8, MYADM, MYBBP1A, MYBL1, MYBL2, MYBPC1, MYC, MYCBP, MYCBP2, MYCL, MYDGF, MYEOV, MYG1,
MYH10, MYH11, MYH7, MYH7B, MYH9, MYL11, MYL12A, MYL12B, MYL5, MYL6, MYL6B, MYLIP, MYLK, MYLK3, MYNN, MYO10, MYO15A, MYO15B, MYO18A, MYO18B, MYO19, MYO1A, MYO1B, MYO1C, MYO1E,
MYO5B, MYO5C, MYO6, MYO7A, MYO9B, MYOF, MYOM1, MYOM3, MYORG, MYPOP, MYRF, MYRIP, MYSM1, MZF1, MZT1, MZT2A, MZT2B, N4BP1, N4BP2, N4BP2L1, N4BP2L2, NAA10, NAA16, NAA20, NAA25,
NAA30, NAA35, NAA38, NAA40, NAA50, NAA60, NAA80, NAAA, NAALAD2, NAB1, NAB2, NABP1, NABP2, NACA, NACC1, NACC2, NADK, NADK2, NADSYN1, NAE1, NAF1, NAGA, NAGK, NAGLU, NAGPA,
NAGS, NAIF1, NALF2, NAMPT, NANOS2, NANOS3, NANP, NANS, NAP1L1, NAP1L4, NAPA, NAPB, NAPG, NARF, NARS1, NARS2, NASP, NAT1, NAT10, NAT14, NAT8, NAT9, NATD1, NAV2, NAXD,
NAXE, NBAS, NBEAL2, NBL1, NBN, NBPF1, NBPF11, NBPF12, NBPF15, NBPF19, NBPF3, NBPF9, NBR1, NCAPD2, NCAPD3, NCAPG, NCAPG2, NCAPH, NCAPH2, NCBP1, NCBP2, NCBP2AS2, NCBP3, NCDN, NCEH1,
NCK1, NCKAP1, NCKAP5L, NCKIPSD, NCLN, NCMAP, NCOA1, NCOA2, NCOA3, NCOA4, NCOA5, NCOA6, NCOA7, NCOR1, NCOR2, NCR3LG1, NCSTN, NDC1, NDC80, NDE1, NDEL1, NDFIP1, NDFIP2, NDOR1, NDRG1,
NDRG2, NDRG4, NDST1, NDST2, NDUFA10, NDUFA11, NDUFA12, NDUFA13, NDUFA2, NDUFA3, NDUFA5, NDUFA6, NDUFA7, NDUFA8, NDUFA9, NDUFAB1, NDUFAF1, NDUFAF2, NDUFAF3, NDUFAF4, NDUFAF5, NDUFAF6, NDUFAF7, NDUFAF8, NDUFB10,
NDUFB2, NDUFB3, NDUFB5, NDUFB6, NDUFB7, NDUFB8, NDUFB9, NDUFC1, NDUFC2, NDUFC2-KCTD14, NDUFS1, NDUFS2, NDUFS3, NDUFS4, NDUFS5, NDUFS6, NDUFS7, NDUFS8, NDUFV1, NDUFV2, NDUFV3, NECAB2, NECAB3, NECAP2, NECTIN1,
NECTIN2, NECTIN3, NEDD1, NEDD4, NEDD4L, NEDD9, NEGR1, NEIL1, NEIL2, NEIL3, NEK1, NEK10, NEK11, NEK2, NEK5, NEK6, NEK7, NEK8, NEK9, NELFA, NELFB, NELFCD, NELFE, NEMF, NEMP1,
NEMP2, NENF, NES, NET1, NETO2, NEU1, NEU3, NEU4, NEURL1, NEURL2, NEURL3, NEURL4, NEUROD4, NF1, NF2, NFAT5, NFATC2IP, NFATC3, NFE2, NFE2L1, NFE2L2, NFE2L3, NFIA, NFIB, NFIC,
NFIL3, NFIX, NFKB1, NFKB2, NFKBIA, NFKBIB, NFKBID, NFKBIE, NFKBIL1, NFKBIZ, NFRKB, NFS1, NFU1, NFX1, NFXL1, NFYA, NFYB, NFYC, NGDN, NGEF, NGFR, NGLY1, NGRN, NHEJ1, NHERF1,
NHERF2, NHLRC1, NHLRC3, NHLRC4, NHP2, NHSL1, NHSL3, NIBAN2, NIBAN3, NICN1, NIF3L1, NIFK, NIM1K, NINJ1, NINJ2, NINL, NIP7, NIPA1, NIPA2, NIPAL3, NIPBL, NIPSNAP1, NIPSNAP2, NIPSNAP3B, NISCH,
NIT1, NIT2, NKAIN1, NKAIN4, NKAP, NKAPD1, NKD1, NKD2, NKIRAS1, NKIRAS2, NKPD1, NKRF, NKTR, NLE1, NLGN2, NLK, NLN, NLRC4, NLRC5, NLRP1, NLRP12, NLRX1, NMBR, NMD3, NME1,
NME2, NME3, NME4, NME5, NME6, NME7, NME9, NMNAT1, NMRAL1, NMRK1, NMT1, NMT2, NMU, NMUR1, NNT, NOA1, NOAZFP, NOB1, NOC2L, NOC3L, NOC4L, NOCT, NOD1, NOD2, NODAL,
NOL10, NOL11, NOL12, NOL3, NOL4L, NOL6, NOL7, NOL8, NOL9, NOLC1, NOM1, NOMO1, NOMO2, NOMO3, NONO, NOP10, NOP14, NOP16, NOP2, NOP53, NOP56, NOP58, NOP9, NOPCHAP1, NOS1AP,
NOS3, NOSIP, NOTCH2NLA, NOTUM, NOX5, NOXA1, NOXO1, NPAT, NPC1, NPC1L1, NPC2, NPDC1, NPEPPS, NPFFR1, NPHP1, NPHP3, NPHP4, NPHS1, NPIPB2, NPL, NPLOC4, NPM1, NPM2, NPM3, NPPB,
NPR1, NPRL2, NPRL3, NPTN, NQO1, NQO2, NR0B2, NR1D1, NR1D2, NR1H2, NR1H3, NR1H4, NR1I3, NR2C1, NR2C2, NR2C2AP, NR2E1, NR2F1, NR2F2, NR2F6, NR4A1, NR4A2, NR4A3, NR5A2, NR6A1,
NRARP, NRAS, NRBF2, NRBP1, NRBP2, NRDC, NRDE2, NREP, NRF1, NRG4, NRGN, NRIP1, NRIP3, NRL, NRM, NRN1L, NRP1, NRSN2, NRTN, NSA2, NSD2, NSD3, NSDHL, NSG2, NSL1,
NSMCE1, NSMCE2, NSMCE3, NSMCE4A, NSMF, NSRP1, NSUN2, NSUN3, NSUN4, NSUN5, NSUN6, NSUN7, NT5C, NT5C2, NT5C3A, NT5DC1, NT5DC2, NT5DC3, NT5E, NT5M, NTAN1, NTAQ1, NTF4, NTHL1, NTMT1,
NTN1, NTN4, NTPCR, NUB1, NUBP1, NUBP2, NUBPL, NUCB1, NUCB2, NUCKS1, NUCLEOLIN, NUDC, NUDCD1, NUDCD2, NUDCD3, NUDT1, NUDT13, NUDT15, NUDT16, NUDT16L1, NUDT17, NUDT18, NUDT19, NUDT2, NUDT21,
NUDT22, NUDT3, NUDT5, NUDT6, NUDT7, NUDT8, NUDT9, NUF2, NUFIP1, NUFIP2, NUMA1, NUMB, NUP107, NUP133, NUP153, NUP155, NUP160, NUP188, NUP205, NUP214, NUP35, NUP37, NUP42, NUP43, NUP50,
NUP54, NUP58, NUP62, NUP62CL, NUP85, NUP88, NUP93, NUP98, NUPR1, NUS1, NUSAP1, NUTM1, NVL, NXF1, NXN, NXPH3, NXT1, NXT2, NYAP1, NYNRIN, OAF, OARD1, OAS1, OAS3, OAT,
OAZ1, OAZ3, OBI1, OBSCN-AS1, OBSL1, OCC1, OCEL1, OCIAD1, OCLN, OCRL, ODAD1, ODAD3, ODAD4, ODAPH, ODC1, ODF2, ODF2L, ODR4, OGA, OGDH, OGDHL, OGFOD1, OGFOD2, OGFOD3, OGFR,
OGG1, OGT, OIP5, OLA1, OLFM1, OLFM2, OLFML2B, OLFML3, OMA1, OMG, ONECUT1, ONECUT2, OPA1, OPA3, OPLAH, OPRM1, OPTN, OR2F1, OR2F2, ORAI1, ORAI2, ORC2, ORC3, ORC5, ORC6,
ORM1, ORM2, ORMDL1, ORMDL2, ORMDL3, OS9, OSBP, OSBP2, OSBPL10, OSBPL11, OSBPL2, OSBPL3, OSBPL6, OSBPL7, OSBPL8, OSBPL9, OSCAR, OSCP1, OSER1, OSGEP, OSGEPL1, OSGIN1, OSGIN2, OSMR, OSR2,
OST4, OSTC, OSTF1, OSTM1, OTOF, OTUB1, OTUB2, OTUD1, OTUD4, OTUD5, OTUD6B, OTUD7A, OTUD7B, OTULIN, OVCA2, OVGP1, OXLD1, OXNAD1, OXR1, OXSM, OXSR1, OXTR, P2RX4, P2RX5, P2RX6,
P2RX7, P2RY2, P2RY6, P2RY8, P3H1, P3H2, P3H3, P3H4, P4HA1, P4HA2, P4HB, PA2G4, PAAF1, PAAT, PABIR1, PABIR2, PABIR3, PABPC1, PABPC4, PABPN1, PACC1, PACRG, PACRGL, PACS1, PACS2,
PACSIN2, PACSIN3, PAEP, PAF1, PAFAH1B1, PAFAH1B2, PAFAH1B3, PAFAH2, PAG1, PAGR1, PAH, PAICS, PAIP1, PAIP2, PAIP2B, PAK1IP1, PAK2, PAK4, PAK6, PALB2, PALD1, PALLD, PALM, PALM2AKAP2, PALM3,
PALMD, PALS1, PALS2, PAM, PAM16, PAN2, PAN3, PANK1, PANK2, PANK3, PANO1, PANX1, PANX2, PAOX, PAPOLA, PAPOLG, PAPSS1, PAQR3, PAQR4, PAQR6, PAQR8, PAQR9, PARD3, PARD6A, PARD6B,
PARD6G, PARG, PARK7, PARL, PARN, PARP1, PARP10, PARP11, PARP12, PARP14, PARP16, PARP2, PARP3, PARP4, PARP9, PARPBP, PARS2, PARVA, PARVB, PASK, PATJ, PATL1, PATL2, PATZ1, PAX6,
PAX8, PAXBP1, PAXX, PBK, PBRM1, PBX2, PBX3, PBXIP1, PC, PCBD1, PCBD2, PCBP2, PCBP4, PCCA, PCCB, PCDH1, PCDH9, PCDHA8, PCDHB13, PCDHB16, PCDHB2, PCDHB8, PCDHB9, PCDHGB1, PCDHGB4,
PCDHGC3, PCED1A, PCF11, PCGF1, PCGF2, PCGF3, PCGF5, PCGF6, PCID2, PCIF1, PCK1, PCK2, PCLAF, PCLO, PCM1, PCMT1, PCMTD1, PCMTD2, PCNA, PCNP, PCNT, PCNX1, PCNX3, PCNX4, PCOLCE,
PCSK1, PCSK1N, PCSK4, PCSK5, PCSK6, PCSK7, PCSK9, PCTP, PCYOX1L, PCYT1A, PCYT1B, PCYT2, PDAP1, PDCD1, PDCD10, PDCD11, PDCD2, PDCD2L, PDCD4, PDCD5, PDCD6, PDCD6IP, PDCD7, PDCL, PDCL3,
PDE11A, PDE12, PDE2A, PDE3B, PDE4A, PDE4C, PDE4D, PDE4DIP, PDE5A, PDE6B, PDE6D, PDE7A, PDE8A, PDE9A, PDF, PDGFB, PDGFRB, PDHA1, PDHB, PDHX, PDIA3, PDIA4, PDIA5, PDIA6, PDIK1L,
PDK1, PDK2, PDK3, PDK4, PDLIM1, PDLIM2, PDLIM5, PDLIM7, PDP1, PDP2, PDPR, PDS5A, PDS5B, PDSS1, PDSS2, PDX1, PDXDC1, PDXK, PDXP, PDZD11, PDZD7, PDZD8, PDZD9, PDZK1, PDZK1IP1,
PEA15, PEAK3, PEBP1, PEBP4, PECR, PEDS1, PEDS1-UBE2V1, PEF1, PEG10, PEG3, PELI1, PELI3, PELO, PELP1, PEMT, PEPD, PER1, PER2, PER3, PERM1, PERP, PES1, PET100, PET117, PEX1,
PEX10, PEX11A, PEX11B, PEX11G, PEX12, PEX14, PEX16, PEX19, PEX2, PEX26, PEX3, PEX39, PEX5, PEX5L, PEX6, PFAS, PFDN1, PFDN2, PFDN4, PFDN5, PFDN6, PFKFB1, PFKFB2, PFKFB3, PFKFB4,
PFKL, PFKM, PFN1, PFN2, PGAM1, PGAM5, PGAP1, PGAP2, PGAP3, PGAP4, PGAP6, PGBD1, PGBD2, PGBD3, PGBD4, PGBD5, PGD, PGF, PGGT1B, PGK1, PGLS, PGLYRP2, PGM2, PGM2L1, PGM3,
PGP, PGPEP1, PGRMC1, PGRMC2, PGS1, PHACTR2, PHACTR4, PHAF1, PHB1, PHB2, PHC1, PHC2, PHC3, PHETA1, PHF1, PHF10, PHF11, PHF12, PHF13, PHF14, PHF19, PHF20, PHF20L1, PHF21A, PHF23,
PHF24, PHF3, PHF5A, PHF6, PHF7, PHF8, PHGDH, PHIP, PHKB, PHKG2, PHLDA1, PHLDA2, PHLDA3, PHLDB1, PHLDB2, PHLDB3, PHLPP1, PHLPP2, PHOSPHO1, PHOSPHO2, PHPT1, PHRF1, PHTF1, PHTF2, PHYH,
PHYHD1, PHYHIP, PHYHIPL, PHYKPL, PI4K2A, PI4K2B, PI4KA, PI4KB, PIAS1, PIAS2, PIAS3, PIAS4, PIBF1, PICALM, PICK1, PIDD1, PIERCE1, PIERCE2, PIEZO1, PIEZO2, PIF1, PIGA, PIGB, PIGBOS1, PIGC,
PIGF, PIGG, PIGH, PIGK, PIGL, PIGM, PIGN, PIGO, PIGQ, PIGS, PIGT, PIGU, PIGV, PIGW, PIGX, PIGZ, PIH1D1, PIH1D2, PIK3C2A, PIK3C3, PIK3CA, PIK3CB, PIK3CD, PIK3IP1, PIK3R1,
PIK3R2, PIK3R3, PIK3R4, PIKFYVE, PIM1, PIM2, PIM3, PIMREG, PIN1, PIN4, PINK1, PINX1, PIP4K2A, PIP4K2B, PIP4K2C, PIP4P1, PIP4P2, PIP5K1A, PIP5K1B, PIP5K1C, PIP5KL1, PIPOX, PIR, PISD, PITHD1,
PITPNA, PITPNB, PITPNC1, PITPNM1, PITPNM3, PITRM1, PITX1, PITX3, PIWIL2, PIWIL4, PJA1, PJA2, PJVK, PKD1, PKD1L1, PKD1L2, PKD2, PKDCC, PKHD1L1, PKIB, PKIG, PKLR, PKM, PKMYT1, PKN1,
PKN2, PKN3, PKNOX2, PKP2, PKP3, PKP4, PLA1A, PLA2G12A, PLA2G15, PLA2G1B, PLA2G4B, PLA2G4C, PLA2G4F, PLA2G6, PLAA, PLAAT5, PLAC8, PLAG1, PLAGL2, PLAT, PLAU, PLAUR, PLBD2, PLCB1, PLCB3,
PLCD1, PLCD3, PLCG1, PLCG2, PLCH1, PLCH2, PLCL1, PLCXD1, PLCXD2, PLD1, PLD2, PLD3, PLD6, PLEC, PLEKHA1, PLEKHA2, PLEKHA3, PLEKHA4, PLEKHA5, PLEKHA7, PLEKHA8, PLEKHB1, PLEKHB2, PLEKHF1, PLEKHF2,
PLEKHG2, PLEKHG3, PLEKHG4, PLEKHG5, PLEKHG6, PLEKHH1, PLEKHH2, PLEKHH3, PLEKHJ1, PLEKHM1, PLEKHM2, PLEKHM3, PLEKHN1, PLEKHO1, PLEKHO2, PLG, PLGRKT, PLIN2, PLIN3, PLIN4, PLIN5, PLK1, PLK2, PLK3, PLK4,
PLLP, PLOD1, PLOD2, PLOD3, PLPBP, PLPP1, PLPP3, PLPP5, PLPP6, PLPP7, PLPPR1, PLRG1, PLS1, PLS3, PLSCR1, PLSCR3, PLSCR4, PLTP, PLXDC1, PLXNA2, PLXNA3, PLXNB1, PLXNB2, PLXNB3, PLXNC1,
PLXND1, PM20D2, PMAIP1, PMEL, PMFBP1, PML, PMM1, PMM2, PMP22, PMPCA, PMPCB, PMS1, PMS2, PMVK, PNCK, PNISR, PNKD, PNKP, PNLIPRP2, PNMA1, PNMT, PNN, PNO1, PNP, PNPLA2,
PNPLA3, PNPLA4, PNPLA6, PNPLA7, PNPLA8, PNPO, PNPT1, PNRC1, PNRC2, POC1A, POC1B, POC5, PODXL2, POFUT1, POFUT2, POFUT3, POFUT4, POGK, POGLUT1, POGLUT2, POGZ, POLA1, POLA2, POLB, POLD1,
POLD2, POLD3, POLD4, POLDIP2, POLE, POLE2, POLE3, POLE4, POLG, POLG2, POLH, POLI, POLK, POLL, POLM, POLN, POLQ, POLR1A, POLR1B, POLR1C, POLR1D, POLR1E, POLR1F, POLR1G, POLR1H,
POLR2A, POLR2B, POLR2C, POLR2D, POLR2E, POLR2F, POLR2G, POLR2H, POLR2I, POLR2J, POLR2J3, POLR2K, POLR2L, POLR2M, POLR3A, POLR3B, POLR3C, POLR3D, POLR3E, POLR3F, POLR3G, POLR3GL, POLR3H, POLR3K, POLRMT,
POM121, POM121C, POM121L2, POMGNT1, POMP, POMT1, POMT2, POMZP3, PON1, PON2, PON3, POP1, POP4, POP5, POP7, POR, PORCN, POT1, POTEF, POU2AF1, POU2F1, POU2F2, POU4F1, POU6F1, POU6F2,
PPA1, PPA2, PPAN, PPARD, PPARG, PPARGC1A, PPARGC1B, PPAT, PPCDC, PPCS, PPEF1, PPFIA1, PPFIA3, PPFIA4, PPFIBP1, PPFIBP2, PPHLN1, PPIA, PPIB, PPIC, PPID, PPIE, PPIF, PPIG, PPIH,
PPIL2, PPIL3, PPIL4, PPIL6, PPIP5K2, PPL, PPM1A, PPM1B, PPM1D, PPM1F, PPM1G, PPM1H, PPM1J, PPM1K, PPM1N, PPME1, PPOX, PPP1CA, PPP1CB, PPP1CC, PPP1R10, PPP1R11, PPP1R12A, PPP1R12C, PPP1R13L,
PPP1R14B, PPP1R14D, PPP1R15A, PPP1R16A, PPP1R1B, PPP1R2, PPP1R21, PPP1R26, PPP1R35, PPP1R37, PPP1R3D, PPP1R3E, PPP1R3F, PPP1R3G, PPP1R42, PPP1R7, PPP1R8, PPP1R9A, PPP1R9B, PPP2CA, PPP2CB, PPP2R1A, PPP2R1B, PPP2R2A, PPP2R2D,
PPP2R3B, PPP2R3C, PPP2R5A, PPP2R5B, PPP2R5C, PPP2R5D, PPP2R5E, PPP3CA, PPP3CB, PPP3R1, PPP4C, PPP4R1, PPP4R2, PPP4R3A, PPP4R3B, PPP4R4, PPP5C, PPP5D1P, PPP6C, PPP6R1, PPP6R2, PPP6R3, PPRC1, PPT1, PPT2,
PPTC7, PPWD1, PQBP1, PRADC1, PRAG1, PRAP1, PRC1, PRCC, PRCD, PRCP, PRDM10, PRDM11, PRDM15, PRDM16, PRDM2, PRDM4, PRDM8, PRDX1, PRDX2, PRDX3, PRDX4, PRDX5, PRDX6, PRELID1, PRELID2,
PRELID3A, PREP, PREPL, PREX1, PRH1, PRICKLE3, PRICKLE4, PRIM1, PRIM2, PRIMPOL, PRKAA1, PRKAA2, PRKAB1, PRKACA, PRKACB, PRKAG1, PRKAR1A, PRKAR1B, PRKAR2A, PRKAR2B, PRKCA, PRKCD, PRKCE, PRKCG, PRKCH,
PRKCI, PRKCQ, PRKCSH, PRKCZ, PRKD2, PRKDC, PRKN, PRKRA, PRKRIP1, PRLHR, PRLR, PRM2, PRM3, PRMT1, PRMT2, PRMT2IP, PRMT3, PRMT5, PRMT6, PRMT7, PRMT9, PRNP, PROB1, PROC, PROCA1,
PRODH2, PROKR1, PRORP, PROS1, PROSER1, PROSER3, PROX1, PROZ, PRP4K, PRPF18, PRPF19, PRPF3, PRPF31, PRPF38B, PRPF4, PRPF40A, PRPF40B, PRPF6, PRPF8, PRPH, PRPS1, PRPSAP1, PRPSAP2, PRR11, PRR13,
PRR14, PRR14L, PRR15, PRR18, PRR29, PRR3, PRR4, PRR5, PRR5-ARHGAP8, PRR7, PRRC1, PRRC2A, PRRC2C, PRRG1, PRRG2, PRRT1, PRRT1B, PRRT2, PRSS12, PRSS22, PRSS23, PRSS27, PRSS36, PRSS48, PRSS8,
PRTG, PRUNE1, PRUNE2, PRXL2A, PRXL2B, PRXL2C, PSAPL1, PSAT1, PSCA, PSD, PSD3, PSD4, PSEN1, PSEN2, PSENEN, PSIP1, PSKH1, PSMA1, PSMA2, PSMA3, PSMA4, PSMA5, PSMA6, PSMA7, PSMB1,
PSMB10, PSMB2, PSMB3, PSMB4, PSMB5, PSMB6, PSMB7, PSMB8, PSMB9, PSMC1, PSMC2, PSMC3, PSMC3IP, PSMC4, PSMC5, PSMC6, PSMD1, PSMD10, PSMD11, PSMD12, PSMD13, PSMD14, PSMD2, PSMD3, PSMD4,
PSMD5, PSMD6, PSMD7, PSMD8, PSMD9, PSME1, PSME2, PSME3, PSME3IP1, PSME4, PSMF1, PSMG1, PSMG2, PSMG3, PSMG4, PSORS1C1, PSPC1, PSPH, PSRC1, PSTK, PSTPIP1, PTAFR, PTAR1, PTBP1, PTBP2,
PTBP3, PTCD1, PTCD2, PTCD3, PTCH1, PTCH2, PTDSS1, PTDSS2, PTEN, PTER, PTGDR2, PTGDS, PTGER1, PTGER4, PTGES2, PTGES3, PTGES3L, PTGR1, PTGR2, PTGR3, PTH1R, PTHLH, PTK2, PTK2B, PTK6,
PTK7, PTMA, PTMS, PTOV1, PTP4A1, PTP4A2, PTPA, PTPDC1, PTPMT1, PTPN1, PTPN11, PTPN12, PTPN14, PTPN2, PTPN21, PTPN23, PTPN4, PTPN6, PTPN9, PTPRA, PTPRF, PTPRG, PTPRH, PTPRK, PTPRM,
PTPRN, PTPRN2, PTPRS, PTPRU, PTRH1, PTRH2, PTRHD1, PTS, PTTG1, PTTG1IP, PUF60, PUM1, PUM2, PUM3, PURA, PURB, PURG, PUS1, PUS10, PUS3, PUS7, PUS7L, PUSL1, PVALB, PVR,
PWP1, PWP2, PWWP2A, PWWP3A, PXDC1, PXK, PXMP2, PXN, PXT1, PXYLP1, PYCR1, PYCR2, PYCR3, PYGB, PYGL, PYGO2, PYM1, PYROXD1, PYROXD2, PYURF, PYY, QARS1, QDPR, QKI, QNG1,
QPCTL, QRICH1, QRSL1, QSER1, QSOX1, QSOX2, QTGAL, QTRT1, QTRT2, R3HCC1, R3HCC1L, R3HDM1, R3HDM2, R3HDM4, RAB10, RAB11A, RAB11B, RAB11FIP1, RAB11FIP2, RAB11FIP3, RAB11FIP4, RAB11FIP5, RAB12, RAB13, RAB14,
RAB15, RAB17, RAB18, RAB1A, RAB1B, RAB20, RAB21, RAB22A, RAB23, RAB24, RAB26, RAB27A, RAB28, RAB29, RAB2A, RAB2B, RAB30, RAB31, RAB32, RAB33B, RAB35, RAB36, RAB37, RAB39A, RAB39B,
RAB3A, RAB3C, RAB3D, RAB3GAP1, RAB3GAP2, RAB3IL1, RAB3IP, RAB40B, RAB40C, RAB42, RAB43, RAB4A, RAB4B, RAB5A, RAB5B, RAB5C, RAB5IF, RAB6A, RAB7A, RAB8A, RAB8B, RAB9A, RABAC1, RABEP1, RABEP2,
RABEPK, RABGAP1, RABGAP1L, RABGEF1, RABGGTA, RABGGTB, RABIF, RABL2A, RABL2B, RABL3, RAC1, RACGAP1, RACK1, RAD1, RAD17, RAD18, RAD21, RAD23A, RAD23B, RAD50, RAD51, RAD51AP1, RAD51B, RAD51C, RAD51D,
RAD52, RAD54B, RAD54L, RAD9A, RAD9B, RADIL, RADX, RAET1E, RAET1G, RAG1, RAI1, RAI14, RALA, RALB, RALGAPA1, RALGAPA2, RALGAPB, RALGDS, RALGPS1, RALGPS2, RALY, RAMAC, RAMP1, RAN, RANBP1,
RANBP10, RANBP2, RANBP3, RANBP6, RANBP9, RANGAP1, RAP1A, RAP1B, RAP1GAP, RAP1GAP2, RAP1GDS1, RAP2A, RAP2B, RAP2C, RAPGEF1, RAPGEF3, RAPGEF5, RAPGEF6, RAPH1, RARA, RARG, RARRES2, RARS1, RARS2, RASA1,
RASA4, RASAL2, RASD1, RASGEF1C, RASGRF1, RASGRF2, RASGRP3, RASIP1, RASL10B, RASL11A, RASL11B, RASSF1, RASSF3, RASSF4, RASSF5, RASSF6, RASSF7, RAVER1, RAVER2, RB1, RB1CC1, RBAK, RBAK-RBAKDN, RBBP4, RBBP5,
RBBP6, RBBP8, RBBP9, RBCK1, RBFA, RBFOX2, RBIS, RBKS, RBL1, RBL2, RBM10, RBM12, RBM14, RBM15, RBM15B, RBM17, RBM18, RBM19, RBM22, RBM23, RBM25, RBM26, RBM28, RBM3, RBM33,
RBM34, RBM39, RBM4, RBM41, RBM42, RBM45, RBM47, RBM48, RBM5, RBM6, RBM7, RBM8A, RBMS1, RBMS2, RBMX, RBMX2, RBMXL1, RBP4, RBPJ, RBPMS, RBSN, RC3H1, RC3H2, RCAN1, RCAN3,
RCBTB1, RCBTB2, RCC1, RCC1L, RCC2, RCCD1, RCE1, RCL1, RCN1, RCN2, RCOR1, RCOR2, RCOR3, RDH10, RDH11, RDH12, RDH13, RDH14, RDH5, RDX, RECQL, RECQL4, RECQL5, REEP2, REEP4,
REEP5, REEP6, REL, RELA, RELB, RELCH, RELL2, RELN, RELT, RENBP, REPIN1, REPS1, REPS2, RER1, RERE, RERG, RESF1, RESP18, REST, RETREG2, RETREG3, REV1, REV3L, REX1BD, REXO2,
REXO4, REXO5, RFC1, RFC2, RFC3, RFC4, RFC5, RFESD, RFFL, RFK, RFNG, RFPL2, RFT1, RFWD3, RFX1, RFX2, RFX3, RFX4, RFX5, RFXANK, RGCC, RGL1, RGL2, RGMB, RGP1,
RGPD8, RGS11, RGS12, RGS14, RGS20, RGS22, RGS3, RGS5, RGS9, RHBDD2, RHBDD3, RHBDF1, RHBDF2, RHBG, RHCE, RHCG, RHEB, RHEX, RHNO1, RHOA, RHOB, RHOBTB2, RHOBTB3, RHOC, RHOD,
RHOF, RHOG, RHOJ, RHOQ, RHOT1, RHOT2, RHPN1, RHPN2, RIBC1, RIBC2, RIC1, RIC8A, RIC8B, RICTOR, RIDA, RIF1, RIGI, RIIAD1, RILP, RILPL1, RILPL2, RIMKLA, RIMOC1, RIMS3, RIN1,
RIN2, RING1, RINT1, RIOK2, RIOK3, RIOX1, RIOX2, RIPK1, RIPK2, RIPK4, RIPOR1, RIT1, RITA1, RLF, RLIG1, RLIM, RMC1, RMDN1, RMDN2, RMDN3, RMI1, RMI2, RMND1, RMND5A, RMND5B,
RMP64, RNASE11, RNASE4, RNASEH1, RNASEH2A, RNASEH2B, RNASEH2C, RNASEK, RNASEK-C17orf49, RNASET2, RND1, RND2, RND3, RNF10, RNF103, RNF11, RNF111, RNF113A, RNF114, RNF115, RNF121, RNF122, RNF123, RNF126, RNF13,
RNF130, RNF138, RNF139, RNF14, RNF141, RNF144B, RNF145, RNF146, RNF149, RNF152, RNF166, RNF167, RNF168, RNF169, RNF170, RNF181, RNF183, RNF185, RNF186, RNF187, RNF19A, RNF19B, RNF2, RNF20, RNF207,
RNF208, RNF213, RNF214, RNF215, RNF216, RNF220, RNF24, RNF25, RNF26, RNF31, RNF34, RNF38, RNF4, RNF40, RNF41, RNF43, RNF44, RNF5, RNF6, RNF7, RNF8, RNFT1, RNFT2, RNGTT, RNH1,
RNMT, RNPC3, RNPEPL1, RNPS1, RO60, ROBO1, ROBO3, ROBO4, ROCK2, ROGDI, ROM1, ROMO1, ROPN1L, ROR1, RORA, RORC, RP2, RP9, RPA1, RPA2, RPA3, RPAIN, RPAP1, RPAP2, RPAP3,
RPE, RPF1, RPF2, RPGR, RPGRIP1, RPGRIP1L, RPH3A, RPH3AL, RPIA, RPL10, RPL10A, RPL11, RPL12, RPL13, RPL13A, RPL14, RPL15, RPL17, RPL17-C18orf32, RPL18, RPL18A, RPL21, RPL22, RPL22L1, RPL23,
RPL23A, RPL24, RPL26, RPL26L1, RPL27, RPL27A, RPL28, RPL29, RPL3, RPL30, RPL31, RPL32, RPL34, RPL35, RPL35A, RPL36, RPL36A, RPL36A-HNRNPH2, RPL37, RPL37A, RPL38, RPL39, RPL3L, RPL4, RPL41,
RPL5, RPL6, RPL7, RPL7A, RPL7L1, RPL8, RPL9, RPLP0, RPLP1, RPLP2, RPN1, RPN2, RPP14, RPP21, RPP25L, RPP30, RPP38, RPP40, RPRD1B, RPRD2, RPRM, RPS10, RPS10-NUDT3, RPS11, RPS12,
RPS13, RPS14, RPS15, RPS16, RPS17, RPS18, RPS19, RPS19BP1, RPS2, RPS20, RPS21, RPS23, RPS24, RPS25, RPS26, RPS27, RPS27A, RPS27L, RPS28, RPS29, RPS3, RPS3A, RPS4X, RPS4Y1, RPS5,
RPS6, RPS6KA1, RPS6KA3, RPS6KA5, RPS6KB1, RPS6KB2, RPS6KC1, RPS6KL1, RPS7, RPS8, RPS9, RPTOR, RPUSD1, RPUSD2, RPUSD3, RPUSD4, RRAD, RRAGA, RRAGB, RRAGC, RRAS, RRAS2, RRBP1, RREB1, RRM1,
RRM2, RRM2B, RRN3, RRP1, RRP12, RRP15, RRP1B, RRP36, RRP7A, RRP8, RRP9, RRS1, RS1, RSAD1, RSAD2, RSBN1, RSBN1L, RSF1, RSL1D1, RSL24D1, RSPH1, RSPH10B, RSPH10B2, RSPH14, RSPH3,
RSPH4A, RSPRY1, RSRC1, RSRC2, RSRP1, RSU1, RTBDN, RTCA, RTCB, RTEL1, RTEL1-TNFRSF6B, RTF1, RTF2, RTKN, RTKN2, RTL10, RTL8C, RTL9, RTN2, RTN3, RTN4, RTN4IP1, RTN4R, RTN4RL1, RTN4RL2,
RTP4, RTRAF, RTTN, RUBCN, RUFY1, RUFY2, RUFY3, RUFY4, RUMY1, RUMY2, RUMY4, RUNDC1, RUNDC3A, RUNDC3B, RUNX1, RUSC1, RUSF1, RUVBL1, RUVBL2, RWDD1, RWDD2A, RWDD2B, RWDD3, RWDD4, RXFP3,
RXFP4, RXRA, RXRB, RXYLT1, RYK, S100A1, S100A10, S100A11, S100A13, S100A14, S100A16, S100A2, S100A3, S100A4, S100A6, S100P, S100PBP, S1PR4, SAA4, SAAL1, SAC3D1, SACK1D, SACK1G, SACK1H, SACM1L,
SACS, SAE1, SAFB, SAFB2, SALL2, SAMD10, SAMD11, SAMD13, SAMD14, SAMD15, SAMD4A, SAMD4B, SAMM50, SAMTOR, SANBR, SAP130, SAP18, SAP30, SAP30BP, SAP30L, SAPCD1, SAPCD2, SAR1A, SAR1B, SARAF,
SARDH, SARM1, SARNP, SARS1, SARS2, SART1, SART3, SASH1, SASS6, SAT1, SAT2, SATB2, SAV1, SAXO1, SAXO2, SAXO4, SAXO5, SAXO6, SAYSD1, SBDS, SBF1, SBNO1, SBNO2, SC5D, SCAF1,
SCAF11, SCAF4, SCAF8, SCAI, SCAMP1, SCAMP2, SCAMP3, SCAMP4, SCAMP5, SCAND1, SCAND3, SCAP, SCAPER, SCARA3, SCARA5, SCARB1, SCARB2, SCCPDH, SCD, SCFD1, SCFD2, SCG3, SCG5, SCGB2A2, SCGN,
SCLT1, SCLY, SCML1, SCML4, SCN1B, SCN2B, SCN4B, SCN5A, SCN8A, SCN9A, SCNM1, SCNN1A, SCNN1D, SCNN1G, SCO1, SCO2, SCOC, SCP2, SCPEP1, SCRIB, SCRN2, SCRN3, SCRT1, SCUBE1, SCUBE2,
SCYL1, SCYL2, SCYL3, SDAD1, SDC1, SDC2, SDC4, SDCBP, SDCBP2, SDCCAG8, SDE2, SDF2, SDF2L1, SDF4, SDHA, SDHAF1, SDHAF2, SDHAF3, SDHB, SDHC, SDHD, SDK1, SDK2, SDR39U1, SDR42E2,
SDSL, SEC11A, SEC11C, SEC13, SEC14L1, SEC14L2, SEC14L5, SEC16A, SEC16B, SEC22A, SEC22B, SEC22C, SEC23A, SEC23B, SEC23IP, SEC24A, SEC24B, SEC24C, SEC24D, SEC31A, SEC61A1, SEC61A2, SEC61B, SEC61G, SEC62,
SEC63, SECISBP2, SECISBP2L, SECTM1, SEH1L, SEL1L, SELENBP1, SELENOF, SELENOH, SELENOI, SELENOK, SELENON, SELENOO, SELENOP, SELENOS, SELENOT, SELENOW, SEM1, SEMA3A, SEMA3B, SEMA3F, SEMA3G, SEMA4B, SEMA4C, SEMA4F,
SEMA5B, SEMA6A, SEMA6C, SEMA7A, SENP1, SENP2, SENP3, SENP5, SENP6, SEPHS1, SEPSECS, SEPTIN1, SEPTIN10, SEPTIN11, SEPTIN2, SEPTIN4, SEPTIN5, SEPTIN7, SEPTIN9, SERAC1, SERBP1, SERF2, SERGEF, SERHL2, SERINC1,
SERINC2, SERINC3, SERINC4, SERP1, SERPINA1, SERPINA10, SERPINA11, SERPINA12, SERPINA3, SERPINA4, SERPINA5, SERPINA6, SERPINA7, SERPINB1, SERPINB6, SERPINB8, SERPINB9, SERPINC1, SERPIND1, SERPINE1, SERPINE2, SERPINF1, SERPINF2, SERPING1, SERPINH1,
SERPINI1, SERTAD2, SERTAD3, SESN1, SESN2, SESTD1, SET, SETBP1, SETD1A, SETD2, SETD3, SETD4, SETD5, SETD6, SETD9, SETDB1, SETDB2, SETMAR, SETX, SEZ6, SEZ6L, SEZ6L2, SF1, SF3A1, SF3A2,
SF3A3, SF3B1, SF3B2, SF3B3, SF3B4, SF3B5, SF3B6, SFI1, SFMBT1, SFN, SFPQ, SFR1, SFSWAP, SFT2D1, SFT2D2, SFT2D3, SFTPC, SFXN1, SFXN2, SFXN3, SFXN5, SGCB, SGCE, SGK1, SGK2,
SGK3, SGMS1, SGMS2, SGO1, SGO2, SGPL1, SGSH, SGSM1, SGSM3, SGTA, SGTB, SH2B1, SH2B2, SH2D3C, SH2D4A, SH2D5, SH2D6, SH3BGR, SH3BGRL, SH3BGRL2, SH3BGRL3, SH3BP1, SH3BP2, SH3BP4, SH3BP5,
SH3BP5L, SH3D19, SH3GL1, SH3GLB1, SH3GLB2, SH3KBP1, SH3PXD2A, SH3RF1, SH3RF2, SH3TC1, SH3YL1, SHANK2, SHARPIN, SHB, SHBG, SHC1, SHC2, SHCBP1, SHD, SHF, SHFL, SHH, SHISA5, SHKBP1, SHLD2,
SHLD3, SHMT1, SHOC2, SHOX2, SHPK, SHQ1, SHROOM1, SHROOM2, SHROOM3, SHTN1, SIAE, SIAH1, SIAH2, SIDT2, SIGIRR, SIGMAR1, SIK2, SIK3, SIKE1, SIL1, SIMC1, SIN3A, SIN3B, SINHCAF, SIPA1,
SIPA1L1, SIPA1L3, SIRAL1, SIRAL2, SIRT1, SIRT2, SIRT3, SIRT4, SIRT6, SIRT7, SIT1, SIX1, SIX4, SKA1, SKA2, SKA3, SKAP2, SKI, SKIC2, SKIC8, SKIDA1, SKIL, SKP1, SKP2, SLAIN1,
SLAIN2, SLBP, SLC10A3, SLC10A7, SLC11A1, SLC11A2, SLC12A1, SLC12A2, SLC12A4, SLC12A6, SLC12A7, SLC12A8, SLC12A9, SLC13A3, SLC13A5, SLC14A1, SLC15A4, SLC16A1, SLC16A10, SLC16A13, SLC16A3, SLC16A5, SLC16A6, SLC17A1, SLC17A2,
SLC17A5, SLC17A6, SLC17A7, SLC17A9, SLC18B1, SLC19A1, SLC19A2, SLC1A4, SLC1A5, SLC20A1, SLC22A10, SLC22A11, SLC22A23, SLC22A31, SLC22A4, SLC22A9, SLC23A1, SLC23A2, SLC24A1, SLC25A1, SLC25A10, SLC25A11, SLC25A12, SLC25A13, SLC25A14,
SLC25A15, SLC25A16, SLC25A17, SLC25A18, SLC25A19, SLC25A20, SLC25A21, SLC25A22, SLC25A23, SLC25A24, SLC25A25, SLC25A26, SLC25A28, SLC25A29, SLC25A3, SLC25A30, SLC25A32, SLC25A33, SLC25A34, SLC25A35, SLC25A36, SLC25A37, SLC25A38, SLC25A39, SLC25A4
